Streptosporangium sibiricum: curated Gene Ontology annotations
Source: UniProt-GOA
Evidence codes: IDA direct assay; ISS sequence or structural similarity

FAD binding (molecular function, GO:0071949)
- sibG (3-hydroxy-4-methyl-anthranilyl-[aryl-carrier protein] 5-monooxygenase): enables, IDA PMID:21612226
- sibC (FAD-binding domain-containing protein): enables, ISS

NAD+ binding (molecular function, GO:0070403)
- sibG: enables, IDA PMID:21612226

NADP binding (molecular function, GO:0050661)
- sibC: enables, IDA PMID:19270142

S-adenosyl-L-methionine binding (molecular function, GO:1904047)
- sibL (SibL): enables, IDA PMID:25960001

adenylyltransferase activity (molecular function, GO:0070566)
- sibE (3-hydroxy-4-methylanthranilate adenylyltransferase): enables, IDA PMID:21612226

hydrolase activity, acting on carbon-carbon bonds, in ketonic substances (molecular function, GO:0016823)
- sibQ (Kynureninase): enables, IDA PMID:21612226

kynureninase activity (molecular function, GO:0030429)
- sibQ: enables, IDA PMID:21612226

kynurenine 3-monooxygenase activity (molecular function, GO:0004502)
- sibC: enables, IDA PMID:19270142

methyltransferase activity (molecular function, GO:0008168)
- sibL: enables, IDA PMID:21612226

monooxygenase activity (molecular function, GO:0004497)
- sibG: enables, IDA PMID:21612226

phosphopantetheine binding (molecular function, GO:0031177)
- sibE: enables, IDA PMID:21612226

pyridoxal phosphate binding (molecular function, GO:0030170)
- sibQ: enables, IDA PMID:21612226
